Organism: Mus musculus
Source: miEAA, GO Annotations indirect mature

microRNAs (1):
mmu-miR-155-5p

microRNA set: granuloma formation (GO:0002432)
